Organism: Homo sapiens
Source: Harmonizome dataset HMDB Metabolites of Enzymes
Set type: metabolite
Association: protein-metabolite associations by manual literature curation
Measurement: association by literature curation

Genes (34):
- MOGAT3 (monoacylglycerol O-acyltransferase 3)
- MGLL (monoglyceride lipase)
- CETP (cholesteryl ester transfer protein)
- APOA4 (apolipoprotein A4)
- LIPC (lipase C, hepatic type)
- APOB (apolipoprotein B)
- SLC27A1 (solute carrier family 27 member 1)
- MOGAT2 (monoacylglycerol O-acyltransferase 2)
- LIPG (lipase G, endothelial type)
- CEL (carboxyl ester lipase)
- CPT1B (carnitine palmitoyltransferase 1B)
- PLB1 (phospholipase B1)
- LIPF (lipase F, gastric type)
- LIPE (lipase E, hormone sensitive type)
- CPT2 (carnitine palmitoyltransferase 2)
- APOA1 (apolipoprotein A1)
- DGAT2 (diacylglycerol O-acyltransferase 2)
- APOA5 (apolipoprotein A5)
- PNPLA4 (patatin like domain 4, phospholipase and triacylglycerol lipase)
- PNLIPRP1 (pancreatic lipase related protein 1)
- MOGAT1 (monoacylglycerol O-acyltransferase 1)
- APOC3 (apolipoprotein C3)
- LPL (lipoprotein lipase)
- PNPLA3 (patatin like domain 3, 1-acylglycerol-3-phosphate O-acyltransferase)
- LIPA (lipase A, lysosomal acid type)
- CES1 (carboxylesterase 1)
- CPT1A (carnitine palmitoyltransferase 1A)
- PNLIPRP2 (pancreatic lipase related protein 2 (gene/pseudogene))
- DGAT1 (diacylglycerol O-acyltransferase 1)
- MTTP (microsomal triglyceride transfer protein)
- PNLIP (pancreatic lipase)
- CD36 (CD36 molecule (CD36 blood group))
- P4HB (prolyl 4-hydroxylase subunit beta)
- APOE (apolipoprotein E)

Gene list: TG(18:0/22:6(4Z,7Z,10Z,13Z,16Z,19Z)/18:4(6Z,9Z,12Z,15Z))
Link: http://www.hmdb.ca/metabolites/HMDB45445
